# regulation of uterine smooth muscle contraction

Organism: Macaca mulatta
Source: Gene Ontology annotations
Aspect: biological process
Evidence codes: IBA biological aspect of ancestor; IEA electronic annotation

Any process that modulates the frequency, rate or extent of uterine smooth muscle contraction.

Genes annotated directly (3):
- SETD3 (SET domain containing 3, actin N3(tau)-histidine methyltransferase): involved in, IBA; IEA
- TACR1 (tachykinin receptor 1): involved in, IEA
- TACR2 (tachykinin receptor 2): involved in, IEA

Further genes annotated to more specific terms (3):
GPER1, OXT, OXTR

Identifier: GO:0070472
Synonyms: regulation of myometrial contraction; regulation of myometrial smooth muscle contraction; regulation of myometrium contraction
Parent terms: is a regulation of smooth muscle contraction
Regulates: regulates uterine smooth muscle contraction
Child terms with annotated genes: positive regulation of uterine smooth muscle contraction (3)
